# cellular response to thyrotropin-releasing hormone

Organism: Bos taurus
Source: Gene Ontology annotations
Aspect: biological process
Evidence codes: IEA electronic annotation; ISS sequence or structural similarity

Any process that results in a change in state or activity of a cell (in terms of movement, secretion, enzyme production, gene expression, etc.) as a result of a thyrotropin-releasing hormone (TRH) stimulus. TRH increases the secretion of thyroid-stimulating hormone by the anterior pituitary.

Genes annotated directly (1):
- TSHR (thyroid stimulating hormone receptor): involved in, IEA; ISS

Identifier: GO:1905229
Synonyms: cellular response to protirelin
Parent terms: is a cellular response to peptide hormone stimulus; is a response to thyrotropin-releasing hormone
